# protein peptidyl-prolyl isomerization

Organism: Escherichia coli K-12
Source: Gene Ontology annotations
Aspect: biological process
Evidence codes: IDA direct assay; IMP mutant phenotype

The modification of a protein by cis-trans isomerization of a proline residue.

Genes annotated directly (4):
- fklB (peptidyl-prolyl cis-trans isomerase FklB): acts upstream of or within, IMP PMID:22989269
- ppiA (peptidyl-prolyl cis-trans isomerase A): acts upstream of or within, IDA PMID:2190212; IMP PMID:32545723
- ppiB (peptidyl-prolyl cis-trans isomerase B): acts upstream of or within, IMP PMID:32545723
- slyD (FKBP-type peptidyl-prolyl cis-trans isomerase SlyD): involved in, IDA PMID:9188461

Identifier: GO:0000413
Synonyms: protein proline isomerization
Parent terms: is a peptidyl-proline modification
